microRNA set: NAD+-histone H2BS6 serine ADP-ribosyltransferase activity (GO:0140816)
Species: Homo sapiens
Database: miEAA, GO Annotations indirect mature

microRNAs (78):
- hsa-miR-4536-5p
- hsa-miR-128-3p
- hsa-miR-365a-5p
- hsa-miR-339-5p
- hsa-miR-4451
- hsa-miR-520a-3p
- hsa-miR-708-5p
- hsa-miR-519c-3p
- hsa-miR-6077
- hsa-miR-4696
- hsa-miR-4687-5p
- hsa-miR-6770-5p
- hsa-miR-3925-5p
- hsa-miR-6079
- hsa-miR-21-5p
- hsa-miR-3189-3p
- hsa-miR-301a-3p
- hsa-miR-335-5p
- hsa-miR-6809-5p
- hsa-miR-4650-3p
- hsa-miR-4475
- hsa-miR-7851-3p
- hsa-miR-223-3p
- hsa-miR-1303
- hsa-miR-1229-5p
- hsa-miR-874-3p
- hsa-miR-221-5p
- hsa-miR-30b-5p
- hsa-miR-619-3p
- hsa-miR-4670-3p
- hsa-miR-373-3p
- hsa-miR-520c-3p
- hsa-miR-7-5p
- hsa-miR-216b-5p
- hsa-miR-454-3p
- hsa-miR-3529-5p
- hsa-miR-1225-5p
- hsa-miR-149-5p
- hsa-miR-520b-3p
- hsa-miR-6779-3p
- hsa-miR-129-1-3p
- hsa-miR-577
- hsa-miR-301b-3p
- hsa-miR-484
- hsa-miR-4799-5p
- hsa-miR-1225-3p
- hsa-miR-3666
- hsa-miR-3123
- hsa-miR-130b-3p
- hsa-let-7a-5p
- hsa-miR-555
- hsa-miR-580-3p
- hsa-miR-302e
- hsa-miR-302a-3p
- hsa-miR-129-2-3p
- hsa-miR-520d-3p
- hsa-miR-302b-3p
- hsa-miR-519a-3p
- hsa-miR-372-3p
- hsa-miR-302d-3p
- hsa-miR-8073
- hsa-miR-4775
- hsa-miR-379-5p
- hsa-miR-365b-5p
- hsa-miR-302c-3p
- hsa-miR-615-3p
- hsa-miR-519b-3p
- hsa-miR-125b-5p
- hsa-miR-375-3p
- hsa-miR-1301-3p
- hsa-miR-93-3p
- hsa-miR-4295
- hsa-miR-520e-3p
- hsa-miR-31-5p
- hsa-miR-1253
- hsa-miR-3128
- hsa-miR-193b-3p
- hsa-miR-130a-3p
